Organism: Homo sapiens
Source: miEAA, TissueAtlas mature

microRNAs (972):
hsa-miR-4482-3p, hsa-miR-6512-5p, hsa-miR-4656, hsa-miR-1202, hsa-miR-361-5p, hsa-miR-4422, hsa-miR-4515, hsa-miR-4645-3p, hsa-miR-3187-5p, hsa-miR-181c-3p, hsa-miR-3184-3p, hsa-miR-148b-3p, hsa-miR-6515-3p, hsa-miR-766-5p, hsa-miR-4732-5p, hsa-miR-6129, hsa-miR-1207-5p, hsa-miR-4436b-5p, hsa-miR-5708, hsa-miR-4713-3p, hsa-miR-4497, hsa-miR-1304-3p, hsa-miR-4324, hsa-miR-376c-5p, hsa-miR-5100,
hsa-miR-1234-3p, hsa-miR-610, hsa-miR-206, hsa-miR-5703, hsa-miR-26a-5p, hsa-miR-3714, hsa-miR-764, hsa-miR-1307-3p, hsa-miR-139-5p, hsa-miR-361-3p, hsa-miR-130b-5p, hsa-miR-3150b-5p, hsa-miR-3665, hsa-miR-1323, hsa-miR-17-5p, hsa-miR-4476, hsa-miR-6083, hsa-miR-5591-3p, hsa-miR-874-3p, hsa-miR-2467-3p, hsa-miR-636, hsa-miR-136-3p, hsa-miR-6130, hsa-miR-28-5p, hsa-miR-100-5p,
hsa-miR-26b-3p, hsa-miR-3121-3p, hsa-miR-5006-5p, hsa-miR-6085, hsa-miR-4458, hsa-miR-3196, hsa-miR-520h, hsa-miR-6724-5p, hsa-miR-29b-1-5p, hsa-miR-424-5p, hsa-miR-425-5p, hsa-miR-196b-5p, hsa-miR-490-5p, hsa-miR-432-3p, hsa-miR-300, hsa-miR-181a-3p, hsa-miR-3925-5p, hsa-miR-29b-3p, hsa-miR-129-5p, hsa-miR-135a-3p, hsa-miR-455-5p, hsa-miR-5698, hsa-miR-4535, hsa-miR-3926, hsa-miR-4275,
hsa-miR-4780, hsa-miR-22-3p, hsa-miR-4750-5p, hsa-miR-197-3p, hsa-miR-1229-5p, hsa-miR-431-3p, hsa-miR-3689b-3p, hsa-miR-4530, hsa-miR-10b-3p, hsa-miR-202-3p, hsa-miR-1185-1-3p, hsa-miR-4494, hsa-miR-4312, hsa-miR-642b-3p, hsa-miR-337-3p, hsa-miR-3195, hsa-miR-939-3p, hsa-miR-3713, hsa-miR-4451, hsa-miR-1260a, hsa-miR-23c, hsa-miR-454-5p, hsa-miR-513a-3p, hsa-miR-3911, hsa-miR-3610,
hsa-miR-548x-3p, hsa-miR-3920, hsa-miR-520g-3p, hsa-miR-4753-5p, hsa-miR-4743-5p, hsa-miR-1238-5p, hsa-miR-4269, hsa-miR-4441, hsa-miR-302c-3p, hsa-miR-4284, hsa-miR-937-5p, hsa-miR-4767, hsa-miR-4455, hsa-miR-6503-5p, hsa-miR-3654, hsa-miR-345-3p, hsa-miR-92a-3p, hsa-miR-3667-3p, hsa-miR-6510-3p, hsa-miR-548ag, hsa-miR-512-3p, hsa-miR-1227-5p, hsa-miR-937-3p, hsa-miR-1279, hsa-miR-664a-3p,
hsa-miR-6501-5p, hsa-miR-3613-5p, hsa-miR-3186-5p, hsa-miR-135a-5p, hsa-miR-125b-5p, hsa-miR-5581-5p, hsa-miR-214-5p, hsa-miR-4485-3p, hsa-miR-101-3p, hsa-miR-1204, hsa-miR-4484, hsa-miR-4668-3p, hsa-miR-4793-3p, hsa-miR-196a-5p, hsa-miR-2861, hsa-miR-1250-5p, hsa-miR-500b-5p, hsa-miR-625-5p, hsa-miR-548d-5p, hsa-miR-513b-5p, hsa-let-7f-2-3p, hsa-miR-4650-5p, hsa-miR-32-5p, hsa-miR-151a-5p, hsa-miR-542-5p,
hsa-miR-525-5p, hsa-miR-10b-5p, hsa-miR-211-3p, hsa-miR-9-5p, hsa-miR-572, hsa-miR-4640-3p, hsa-miR-4647, hsa-miR-2116-3p, hsa-miR-520c-3p, hsa-miR-3652, hsa-miR-4674, hsa-miR-6511b-5p, hsa-miR-936, hsa-miR-4701-5p, hsa-miR-506-3p, hsa-miR-3609, hsa-miR-642a-3p, hsa-miR-5007-5p, hsa-miR-1229-3p, hsa-miR-617, hsa-miR-3679-5p, hsa-miR-500a-5p, hsa-miR-373-5p, hsa-miR-1469, hsa-miR-3202,
hsa-miR-4507, hsa-miR-4640-5p, hsa-miR-4271, hsa-miR-1914-5p, hsa-miR-548d-3p, hsa-miR-6511b-3p, hsa-miR-525-3p, hsa-miR-550a-5p, hsa-miR-613, hsa-miR-141-3p, hsa-miR-4539, hsa-miR-374a-5p, hsa-miR-3141, hsa-miR-27b-3p, hsa-miR-3938, hsa-miR-516a-5p, hsa-miR-181d-5p, hsa-miR-4510, hsa-miR-143-5p, hsa-miR-4429, hsa-miR-502-5p, hsa-miR-3689f, hsa-miR-199a-3p, hsa-miR-4695-5p, hsa-miR-377-5p,
hsa-miR-4787-3p, hsa-miR-650, hsa-miR-769-3p, hsa-miR-29c-3p, hsa-miR-378i, hsa-miR-4257, hsa-miR-18a-3p, hsa-miR-151b, hsa-miR-193a-3p, hsa-miR-371a-5p, hsa-miR-520a-3p, hsa-miR-197-5p, hsa-miR-766-3p, hsa-miR-382-5p, hsa-miR-134-5p, hsa-miR-665, hsa-miR-5700, hsa-miR-212-3p, hsa-miR-149-3p, hsa-miR-760, hsa-miR-518b, hsa-miR-6717-5p, hsa-miR-6716-3p, hsa-miR-3650, hsa-miR-4447,
hsa-miR-1268b, hsa-miR-548au-5p, hsa-miR-296-5p, hsa-miR-548az-5p, hsa-miR-365a-5p, hsa-miR-718, hsa-miR-6074, hsa-miR-548ae-3p, hsa-miR-3198, hsa-miR-144-5p, hsa-miR-762, hsa-miR-4297, hsa-miR-548am-5p, hsa-miR-3177-5p, hsa-miR-6503-3p, hsa-miR-6124, hsa-miR-5190, hsa-miR-1910-5p, hsa-miR-21-5p, hsa-miR-6132, hsa-miR-376a-3p, hsa-miR-2276-3p, hsa-miR-483-3p, hsa-miR-4261, hsa-miR-151a-3p,
hsa-miR-1305, hsa-miR-6133, hsa-miR-1587, hsa-miR-5187-3p, hsa-miR-4317, hsa-miR-4754, hsa-miR-297, hsa-miR-3917, hsa-miR-4756-3p, hsa-miR-1282, hsa-miR-29a-3p, hsa-miR-6086, hsa-miR-30b-3p, hsa-miR-154-5p, hsa-miR-491-3p, hsa-miR-3659, hsa-miR-4270, hsa-miR-4298, hsa-miR-5581-3p, hsa-miR-5699-3p, hsa-miR-1825, hsa-miR-1226-5p, hsa-miR-744-3p, hsa-miR-99b-3p, hsa-miR-3934-5p,
hsa-miR-3922-3p, hsa-miR-514b-5p, hsa-miR-3125, hsa-miR-1238-3p, hsa-miR-3619-3p, hsa-miR-378d, hsa-miR-4695-3p, hsa-miR-130a-5p, hsa-miR-4430, hsa-miR-892c-3p, hsa-let-7e-3p, hsa-miR-4758-5p, hsa-miR-4753-3p, hsa-miR-4717-3p, hsa-miR-181a-2-3p, hsa-miR-103a-3p, hsa-miR-4800-5p, hsa-miR-1321, hsa-miR-3188, hsa-miR-4522, hsa-miR-3660, hsa-miR-223-3p, hsa-miR-369-5p, hsa-miR-4299, hsa-miR-5001-5p,
hsa-miR-128-3p, hsa-miR-4306, hsa-miR-1976, hsa-miR-623, hsa-miR-601, hsa-miR-662, hsa-miR-670-5p, hsa-miR-99a-5p, hsa-miR-4538, hsa-miR-4282, hsa-miR-548m, hsa-miR-640, hsa-miR-4716-5p, hsa-miR-5588-3p, hsa-miR-4428, hsa-miR-6719-3p, hsa-miR-675-3p, hsa-miR-550a-3-5p, hsa-miR-4636, hsa-miR-204-5p, hsa-miR-19a-3p, hsa-miR-1179, hsa-miR-194-3p, hsa-miR-320d, hsa-miR-221-3p,
hsa-miR-4793-5p, hsa-miR-4466, hsa-miR-4281, hsa-miR-664b-3p, hsa-miR-192-5p, hsa-miR-126-5p, hsa-miR-3675-3p, hsa-miR-1322, hsa-miR-5092, hsa-miR-3622b-3p, hsa-miR-423-3p, hsa-miR-454-3p, hsa-miR-4327, hsa-miR-4758-3p, hsa-miR-455-3p, hsa-miR-98-3p, hsa-miR-3925-3p, hsa-miR-1228-3p, hsa-miR-218-5p, hsa-miR-3138, hsa-miR-548t-5p, hsa-let-7i-5p, hsa-miR-3689a-5p, hsa-miR-3935, hsa-miR-4723-3p,
hsa-miR-145-5p, hsa-miR-4646-3p, hsa-miR-191-3p, hsa-miR-4423-5p, hsa-miR-519d-3p, hsa-miR-5194, hsa-miR-125a-5p, hsa-miR-520d-3p, hsa-miR-4710, hsa-miR-4746-3p, hsa-miR-4314, hsa-miR-522-3p, hsa-miR-3162-3p, hsa-miR-99b-5p, hsa-miR-548aq-5p, hsa-miR-1281, hsa-miR-593-3p, hsa-miR-576-5p, hsa-miR-4796-5p, hsa-miR-660-3p, hsa-miR-30c-1-3p, hsa-miR-1288-3p, hsa-miR-521, hsa-miR-625-3p, hsa-miR-3194-5p,
hsa-miR-495-3p, hsa-miR-4644, hsa-miR-609, hsa-miR-1470, hsa-miR-6513-3p, hsa-miR-4730, hsa-miR-143-3p, hsa-miR-1914-3p, hsa-miR-5196-3p, hsa-miR-4738-3p, hsa-miR-155-5p, hsa-miR-4456, hsa-miR-5585-3p, hsa-miR-4279, hsa-miR-185-3p, hsa-miR-4463, hsa-miR-148a-3p, hsa-miR-133a-3p, hsa-miR-505-3p, hsa-miR-4745-5p, hsa-miR-26a-2-3p, hsa-miR-7-5p, hsa-miR-198, hsa-miR-3692-5p, hsa-miR-103a-2-5p,
hsa-miR-328-3p, hsa-miR-1972, hsa-miR-1247-3p, hsa-miR-324-5p, hsa-miR-660-5p, hsa-miR-4436b-3p, hsa-miR-548c-3p, hsa-miR-30d-5p, hsa-miR-4442, hsa-miR-181b-5p, hsa-miR-92b-3p, hsa-miR-4726-3p, hsa-miR-1246, hsa-miR-563, hsa-miR-6507-5p, hsa-miR-4534, hsa-miR-320b, hsa-miR-545-3p, hsa-miR-449b-3p, hsa-miR-4708-5p, hsa-miR-517a-3p, hsa-miR-424-3p, hsa-miR-4716-3p, hsa-miR-3127-5p, hsa-miR-1247-5p,
hsa-miR-4655-5p, hsa-miR-345-5p, hsa-miR-4785, hsa-miR-887-3p, hsa-miR-1183, hsa-miR-27a-3p, hsa-miR-4698, hsa-miR-329-3p, hsa-miR-127-3p, hsa-let-7f-5p, hsa-miR-26b-5p, hsa-miR-4775, hsa-miR-1290, hsa-miR-3923, hsa-miR-4638-5p, hsa-miR-631, hsa-miR-32-3p, hsa-miR-34b-5p, hsa-miR-214-3p, hsa-miR-3648, hsa-miR-195-5p, hsa-miR-6500-5p, hsa-miR-493-3p, hsa-miR-1299, hsa-miR-517c-3p,
hsa-miR-618, hsa-miR-5696, hsa-miR-33b-3p, hsa-miR-3064-5p, hsa-miR-4433a-5p, hsa-miR-3620-5p, hsa-miR-595, hsa-miR-5189-5p, hsa-miR-3907, hsa-miR-518d-3p, hsa-miR-181a-5p, hsa-miR-5195-3p, hsa-miR-4290, hsa-miR-4748, hsa-miR-939-5p, hsa-miR-1343-3p, hsa-miR-5787, hsa-miR-4669, hsa-miR-548ap-3p, hsa-miR-711, hsa-miR-654-5p, hsa-miR-486-5p, hsa-miR-642b-5p, hsa-miR-3132, hsa-miR-30b-5p,
hsa-miR-4634, hsa-miR-340-5p, hsa-miR-4763-3p, hsa-miR-3682-3p, hsa-miR-3135b, hsa-miR-877-5p, hsa-miR-1264, hsa-miR-4673, hsa-miR-4440, hsa-miR-654-3p, hsa-miR-4642, hsa-miR-449c-3p, hsa-miR-4687-3p, hsa-miR-365a-3p, hsa-miR-4472, hsa-miR-4513, hsa-miR-96-5p, hsa-miR-3154, hsa-miR-3617-3p, hsa-miR-3646, hsa-miR-598-3p, hsa-miR-130a-3p, hsa-miR-3156-5p, hsa-miR-548q, hsa-miR-5196-5p,
hsa-miR-3131, hsa-miR-4258, hsa-miR-4291, hsa-miR-4739, hsa-miR-187-5p, hsa-miR-1260b, hsa-miR-4659a-3p, hsa-miR-4788, hsa-miR-23a-3p, hsa-miR-363-3p, hsa-miR-1207-3p, hsa-miR-362-3p, hsa-miR-33a-5p, hsa-miR-1233-5p, hsa-miR-4465, hsa-miR-4433a-3p, hsa-miR-885-5p, hsa-let-7i-3p, hsa-miR-4323, hsa-let-7f-1-3p, hsa-miR-140-5p, hsa-miR-4449, hsa-miR-4762-3p, hsa-miR-518a-3p, hsa-miR-194-5p,
hsa-miR-2113, hsa-miR-9-3p, hsa-miR-4714-5p, hsa-miR-767-3p, hsa-miR-1227-3p, hsa-let-7d-3p, hsa-miR-3173-5p, hsa-miR-30a-5p, hsa-miR-4313, hsa-miR-145-3p, hsa-miR-338-5p, hsa-miR-125a-3p, hsa-miR-4294, hsa-miR-1275, hsa-miR-376b-5p, hsa-miR-212-5p, hsa-miR-383-5p, hsa-miR-144-3p, hsa-miR-519e-5p, hsa-miR-3148, hsa-miR-5587-5p, hsa-miR-3945, hsa-miR-3176, hsa-miR-193b-3p, hsa-miR-15b-5p,
hsa-let-7b-3p, hsa-miR-548aj-3p, hsa-miR-199a-5p, hsa-miR-16-2-3p, hsa-miR-6510-5p, hsa-miR-663a, hsa-miR-20a-5p, hsa-miR-6090, hsa-miR-376c-3p, hsa-miR-4446-3p, hsa-miR-126-3p, hsa-miR-3663-5p, hsa-miR-4304, hsa-miR-4652-3p, hsa-miR-4690-5p, hsa-miR-3189-3p, hsa-miR-4726-5p, hsa-miR-6511a-5p, hsa-miR-892b, hsa-miR-638, hsa-miR-185-5p, hsa-miR-4689, hsa-miR-4784, hsa-miR-4646-5p, hsa-miR-4773,
hsa-miR-371a-3p, hsa-miR-629-3p, hsa-miR-4697-5p, hsa-miR-2053, hsa-miR-3185, hsa-miR-4740-5p, hsa-miR-3180-3p, hsa-miR-4686, hsa-miR-4516, hsa-miR-6716-5p, hsa-miR-3663-3p, hsa-miR-370-3p, hsa-miR-4697-3p, hsa-let-7b-5p, hsa-miR-513a-5p, hsa-miR-346, hsa-miR-6126, hsa-miR-301a-3p, hsa-miR-4499, hsa-miR-4667-3p, hsa-miR-4700-3p, hsa-miR-4778-5p, hsa-miR-632, hsa-miR-1285-3p, hsa-miR-3622b-5p,
hsa-miR-6089, hsa-miR-451a, hsa-miR-1268a, hsa-miR-6511a-3p, hsa-miR-4443, hsa-miR-4676-5p, hsa-miR-3667-5p, hsa-miR-3615, hsa-miR-4286, hsa-miR-4259, hsa-miR-3620-3p, hsa-miR-378f, hsa-miR-4481, hsa-miR-4711-3p, hsa-miR-1285-5p, hsa-miR-4749-5p, hsa-miR-19b-3p, hsa-miR-4632-5p, hsa-miR-93-5p, hsa-miR-6075, hsa-miR-20b-5p, hsa-miR-4493, hsa-miR-519e-3p, hsa-miR-590-5p, hsa-miR-5572,
hsa-miR-142-3p, hsa-miR-518a-5p, hsa-miR-4310, hsa-miR-551b-3p, hsa-miR-1973, hsa-miR-4732-3p, hsa-miR-2117, hsa-miR-4688, hsa-miR-146a-5p, hsa-miR-4787-5p, hsa-miR-215-5p, hsa-miR-1185-2-3p, hsa-miR-3162-5p, hsa-miR-409-3p, hsa-miR-331-3p, hsa-miR-584-5p, hsa-miR-564, hsa-miR-3655, hsa-miR-6500-3p, hsa-miR-4712-5p, hsa-miR-758-5p, hsa-miR-4496, hsa-miR-6722-3p, hsa-miR-106b-5p, hsa-miR-211-5p,
hsa-miR-423-5p, hsa-miR-3129-3p, hsa-miR-548aa, hsa-miR-4769-3p, hsa-miR-1237-5p, hsa-miR-647, hsa-miR-450a-5p, hsa-miR-342-5p, hsa-miR-369-3p, hsa-miR-548ap-5p, hsa-miR-4721, hsa-miR-3187-3p, hsa-miR-4728-3p, hsa-miR-3158-5p, hsa-miR-219a-5p, hsa-miR-422a, hsa-miR-1261, hsa-miR-6165, hsa-miR-520f-3p, hsa-miR-30c-5p, hsa-miR-6069, hsa-miR-551b-5p, hsa-miR-324-3p, hsa-miR-7-2-3p, hsa-miR-4505,
hsa-miR-23b-3p, hsa-miR-4483, hsa-miR-6131, hsa-miR-150-5p, hsa-miR-24-3p, hsa-miR-132-5p, hsa-miR-98-5p, hsa-miR-488-3p, hsa-miR-3156-3p, hsa-miR-6514-3p, hsa-miR-3621, hsa-miR-4495, hsa-miR-1915-5p, hsa-miR-550b-2-5p, hsa-miR-3689a-3p, hsa-miR-487b-3p, hsa-miR-1224-3p, hsa-miR-6509-5p, hsa-miR-21-3p, hsa-miR-557, hsa-miR-3174, hsa-miR-371b-5p, hsa-miR-5681b, hsa-miR-149-5p, hsa-miR-6508-5p,
hsa-miR-4486, hsa-miR-29a-5p, hsa-miR-202-5p, hsa-miR-4308, hsa-miR-5584-3p, hsa-miR-574-5p, hsa-miR-3605-3p, hsa-miR-634, hsa-miR-4776-5p, hsa-miR-30e-5p, hsa-miR-30a-3p, hsa-miR-5684, hsa-miR-3147, hsa-miR-3173-3p, hsa-miR-1909-5p, hsa-miR-4444, hsa-miR-335-5p, hsa-miR-548y, hsa-miR-4506, hsa-miR-3679-3p, hsa-miR-340-3p, hsa-miR-451b, hsa-miR-561-5p, hsa-miR-5580-3p, hsa-miR-933,
hsa-miR-614, hsa-miR-485-3p, hsa-miR-302a-3p, hsa-miR-1296-5p, hsa-miR-4701-3p, hsa-miR-4253, hsa-miR-6505-3p, hsa-miR-376a-5p, hsa-miR-4446-5p, hsa-miR-129-2-3p, hsa-miR-4704-5p, hsa-miR-25-3p, hsa-miR-150-3p, hsa-miR-3144-3p, hsa-miR-3190-3p, hsa-miR-4734, hsa-miR-188-5p, hsa-miR-320a-3p, hsa-miR-4786-3p, hsa-miR-140-3p, hsa-miR-492, hsa-miR-3960, hsa-miR-205-3p, hsa-miR-124-3p, hsa-miR-224-5p,
hsa-miR-4320, hsa-miR-133b, hsa-miR-432-5p, hsa-miR-3158-3p, hsa-miR-550a-3p, hsa-miR-575, hsa-miR-30c-2-3p, hsa-miR-4655-3p, hsa-miR-5090, hsa-miR-645, hsa-let-7a-5p, hsa-miR-4638-3p, hsa-miR-4728-5p, hsa-miR-1915-3p, hsa-miR-3180-5p, hsa-miR-1471, hsa-miR-4526, hsa-miR-193a-5p, hsa-miR-4733-5p, hsa-miR-5739, hsa-miR-195-3p, hsa-miR-4487, hsa-miR-3189-5p, hsa-miR-1236-3p, hsa-miR-4533,
hsa-miR-3155b, hsa-miR-181c-5p, hsa-miR-4664-3p, hsa-miR-3191-5p, hsa-miR-1237-3p, hsa-miR-1182, hsa-miR-320c, hsa-miR-656-3p, hsa-miR-3937, hsa-miR-574-3p, hsa-miR-3680-3p, hsa-miR-3117-3p, hsa-miR-4749-3p, hsa-miR-4665-3p, hsa-miR-34a-5p, hsa-miR-6125, hsa-miR-381-3p, hsa-miR-378b, hsa-let-7g-5p, hsa-miR-497-5p, hsa-let-7c-5p, hsa-miR-940, hsa-miR-615-3p, hsa-miR-374b-5p, hsa-miR-5003-3p,
hsa-miR-4478, hsa-miR-6088, hsa-miR-95-3p, hsa-let-7a-3p, hsa-miR-122-5p, hsa-miR-4694-5p, hsa-miR-377-3p, hsa-miR-892a, hsa-miR-548b-3p, hsa-miR-3163, hsa-miR-199b-5p, hsa-miR-5008-5p, hsa-miR-501-5p, hsa-miR-484, hsa-miR-4725-3p, hsa-miR-596, hsa-miR-4254, hsa-miR-4322, hsa-miR-4653-3p, hsa-miR-4502, hsa-miR-548w, hsa-let-7d-5p, hsa-miR-18b-3p, hsa-miR-1294, hsa-miR-378a-3p,
hsa-miR-548aj-5p, hsa-miR-1307-5p, hsa-miR-4763-5p, hsa-miR-1539, hsa-miR-299-5p, hsa-miR-1225-5p, hsa-miR-1292-3p, hsa-miR-708-5p, hsa-miR-520e-3p, hsa-miR-5193, hsa-miR-4707-5p, hsa-miR-758-3p, hsa-miR-6507-3p, hsa-miR-222-3p, hsa-miR-494-3p, hsa-miR-19b-1-5p, hsa-miR-146b-5p, hsa-miR-4725-5p, hsa-miR-6073, hsa-miR-4633-5p, hsa-miR-342-3p, hsa-miR-2277-3p, hsa-miR-4740-3p, hsa-let-7e-5p, hsa-miR-1180-3p,
hsa-miR-376a-2-5p, hsa-miR-4741, hsa-miR-4488, hsa-miR-4489, hsa-miR-5093, hsa-miR-2392, hsa-miR-769-5p, hsa-miR-5010-3p, hsa-miR-3940-5p, hsa-miR-1255b-2-3p, hsa-miR-491-5p, hsa-miR-4672, hsa-miR-526b-5p, hsa-miR-1538, hsa-miR-4641, hsa-miR-326, hsa-miR-605-5p, hsa-miR-4311, hsa-miR-3161, hsa-miR-4649-3p, hsa-miR-10a-5p, hsa-miR-4296, hsa-miR-602, hsa-miR-139-3p, hsa-miR-513c-5p,
hsa-miR-122b-3p, hsa-miR-1178-3p, hsa-miR-4651, hsa-miR-5704, hsa-miR-4665-5p, hsa-miR-1224-5p, hsa-miR-4460, hsa-miR-1249-3p, hsa-miR-4639-3p, hsa-miR-3149, hsa-miR-4450, hsa-miR-1284, hsa-miR-4747-5p, hsa-miR-630, hsa-miR-3934-3p, hsa-miR-4699-3p, hsa-miR-1181, hsa-miR-29c-5p, hsa-miR-4804-3p, hsa-miR-518c-5p, hsa-miR-4666b, hsa-miR-136-5p, hsa-miR-498-5p, hsa-miR-135b-5p, hsa-miR-3614-5p,
hsa-miR-4514, hsa-miR-6509-3p, hsa-miR-142-5p, hsa-miR-5088-5p, hsa-miR-924, hsa-miR-154-3p, hsa-miR-4470, hsa-miR-539-5p, hsa-miR-1303, hsa-miR-1236-5p, hsa-miR-526b-3p, hsa-miR-652-5p, hsa-miR-3121-5p, hsa-miR-3137, hsa-miR-6127, hsa-miR-5003-5p, hsa-miR-4667-5p, hsa-miR-657, hsa-miR-583, hsa-miR-1208, hsa-miR-3160-5p, hsa-miR-659-3p, hsa-miR-338-3p, hsa-miR-4307, hsa-miR-425-3p,
hsa-miR-373-3p, hsa-miR-4462, hsa-miR-548f-3p, hsa-miR-1228-5p, hsa-miR-4274, hsa-miR-107, hsa-miR-1306-3p, hsa-miR-125b-2-3p, hsa-miR-4326, hsa-miR-5571-5p, hsa-miR-1273c, hsa-miR-765, hsa-miR-3190-5p, hsa-miR-3605-5p, hsa-miR-4671-3p, hsa-miR-16-5p, hsa-miR-873-5p, hsa-miR-515-3p, hsa-miR-483-5p, hsa-miR-3940-3p, hsa-miR-4511, hsa-miR-129-1-3p, hsa-miR-335-3p, hsa-miR-556-3p, hsa-miR-3622a-3p,
hsa-miR-622, hsa-miR-186-5p, hsa-miR-15a-5p, hsa-miR-4531, hsa-miR-34b-3p, hsa-miR-4668-5p, hsa-miR-520b-3p, hsa-miR-3682-5p, hsa-miR-3606-3p, hsa-miR-6068, hsa-miR-6076, hsa-miR-3927-5p, hsa-miR-30e-3p, hsa-miR-320e, hsa-miR-671-5p, hsa-miR-4731-3p, hsa-miR-2278, hsa-miR-4706, hsa-miR-548ai, hsa-miR-4685-5p, hsa-miR-4508, hsa-miR-5583-5p

microRNA set: spleen
